# Presumptive diencephalic part, Embryonic stem cells

Organism: Homo sapiens
Source: singleCellBase
Tissue: Embryonic stem cells

Markers, PMID 32451506 (1):
OTX2

Papers: Modeling neural tube development by differentiation of human embryonic stem cells in a microfluidic WNT gradient
